Interleukin-9 signaling
Homo sapiens, miEAA, miRPathDB Reactome mature

microRNAs (2):
hsa-miR-223-3p hsa-miR-29b-1-5p
